Set: Osteoarthritis GSE16464
Species: Homo sapiens
Database: Enrichr library Disease Signatures from GEO down 2014
Study: GSE16464
Set type: genes differentially expressed in disease samples or models against controls
Resource: http://www.ncbi.nlm.nih.gov/geo/

Genes (300):
ABCF3, ABHD6, ACSS2, ADO, AKAP7, ALDH3B1, ALS2, AMACR, ANAPC1, ANAPC10, ANTXR2, AP1M1, AP2A2, AP3S2, APH1B, ARAF, ARFGAP2, ARHGEF28, ARL4D, ARMC10, ARMCX3, ARMCX6, ASB13, ASB8, ASCC1,
ASMTL-AS1, ATP5MJ, ATP6V0E1, ATXN7L3B, BAIAP2, BBS4, BCAS3, BEX4, BMERB1, BMF, BOLA1, BORCS6, BRD3, BTBD19, C11orf68, C18ORF21, C1RL, CASKIN2, CBLN1, CBR4, CCDC124, CCDC32, CD82, CDK5RAP2, CDPF1,
CGGBP1, CHIC1, CHID1, CHST10, CINP, CLDN18, CLK2, CLN5, COG5, CPSF4, CRBN, CREBBP, CREG1, CRYL1, CSNK2A2, CTF1, CTNNBIP1, CXXC1, CYMP, DCP1B, DDB2, DDHD1, DDX49, DHX40, DLEU1,
DNAH1, DNAJA2, DNAJC19, DOCK7, DUSP28, EAPP, EIF3D, EPN2, ESS2, FAM234B, FBXO25, FBXW5, FCSK, FKBP9, FLVCR2, FOXK2, GALNS, GDF15, GGA1, GLMP, GNL1, GPATCH1, GPX4, GYPC, H2BC12L,
H2BC5, H6PD, HEPH, HEXIM2, HLA-E, HMG20A, HMGCL, HNRNPUL1, HSPA9, HTATIP2, IBA57, IGFBP3, ING4, INPP1, ITGA2B, ITPK1-AS1, JMJD8, KCNC4, KCTD2, KDM1B, KLHDC2, KRIT1, LDOC1, LINC02693, LOC100131763,
LOC100507557, LOC286254, LOC440792, LONRF1, LYPLA2, MAGEF1, MAN2B2, MAP1LC3A, MAP2K2, MBD2, MCC, MDH2, MED12, METTL8, MGAT1, MIA2, MLX, MOB2, MOCOS, MPG, MRPL10, MRPL2, MRPL45, MTO1, MTPAP,
MXD4, MYL4, NAA38, NAAA, NAT16, NDUFB5, NFRKB, NFYB, NIPSNAP3B, NKIRAS1, NLRX1, NNT, NPL, NSUN7, NXF1, OAF, OGFOD3, OPTN, OSBPL1A, OXA1L, PABPC4, PARP4, PCGF5, PEA15, PEX19,
PFDN4, PFKFB2, PGRMC2, PHC1, PI4KB, PINK1, PLAAT3, PLCXD2, POLD4, POLR1D, POU4F1, PPA2, PPIEL, PRR14, PUS3, RAB1B, RAB22A, RAB4A, RAB9A, RAMP1, RBBP4, RCN1, REC8, RETREG3, REXO4,
RILPL2, RMND1, RMP64, RNASEK, RNF10, RNF114, RNF135, RNF139, RNPEPL1, RPL26, RPRD2, RSL24D1, RTL8A, SCAMP2, SCN8A, SEL1L3, SELENOH, SERF2, SESN3, SETDB1, SF3A2, SFRP1, SH3GL1, SH3RF3, SH3TC1,
SIX1, SLC12A4, SLC12A9, SLC25A23, SLC25A4, SLC35A1, SLC4A4, SMIM26, SNAP29, SNX2, SNX33, SPATA2L, SPG21, SPR, SPTBN1, SSBP4, STAU1, STIM1, STK11IP, STON2, STX17, TAFA2, TBC1D10B, TFDP2, THAP4,
THAP6, THRA, TIMM9, TM2D3, TMEM192, TMEM60, TOM1L1, TRANK1, TRIM10, TRIT1, TRNP1, TRPM2, TRPV3, TRUB1, TSEN34, TSLIG3C, TSPAN32, TSPYL2, TTC19, TTC8, TTYH3, TWIST2, TYK2, UBAP2L, UBOX5,
UFSP2, UQCC6, USP30, UVRAG, VAMP2, VAMP5, VAT1, VIPAS39, WDR47, WLS, YAF2, YDJC, YWHAE, ZFAND2A, ZNF197, ZNF229, ZNF512, ZNF561, ZNF567, ZNF589, ZNF616, ZNF71, ZNF74, ZNHIT3, ZSCAN21
